hsa-miR-4752
Homo sapiens, Harmonizome dataset TargetScan Predicted Nonconserved microRNA Targets

Link: http://www.targetscan.org/cgi-bin/targetscan/vert_70/targetscan.cgi?mirg=hsa-miR-4752
Set type: microRNA
Association: target gene-microRNA associations predicted using nonconserved miRNA seed sequences
Measurement: association by computational motif search

Genes (356):
TCAIM, LIFR, AMPH, ASB15, PRKG1, ERMN, RPL10, CCDC179, ZKSCAN3, SPMIP2, KLHDC8A, SLC35A5, NEDD4, MRPS14, GLT8D2, S100Z, CIBAR1, CAMK2D, MS4A1, AMFR, FCF1, PLCB4, SPINT2, RNF43, CD160,
C2CD3, SEC14L6, ACLY, ZNF22-AS1, SLC6A3, H2AJ, ANXA11, CETN2, KCNS3, BORCS8-MEF2B, EPG5, ZNF33B, GBP4, MYO1E, OR2W5, SNUPN, SESTD1, ATP10D, RABGAP1L, CRHBP, RPP14, ZNF732, MEF2B, CCL8, CILP,
FERRY3, PPP4R3A, SERTM1, PCARE, ABI3BP, NT5E, PTGIS, RGPD2, HCK, ATF3, WARS2, FBXO34, ANGPTL1, GDPD1, LMAN2L, GREM2, E2F5, PROCR, NAAA, ADORA2B, GINS2, GDF5, ITGAV, PLCXD1, VWA2,
SANBR, KRTAP1-5, ZNF800, RGPD1, APBA1, GREB1, SCAI, QKI, GDF10, CHRNA10, C1QTNF3, TSHR, RNF141, ZNF90, SHISA3, LARP1B, AGPAT3, TPM1, SPATA18, PTPN1, GYS1, KRTAP26-1, TMEM217, KIAA0825, F8,
PTPN21, ATAD3C, PSAT1, KLC4, DDX3Y, SPOCK2, MID1, DNAL1, APEX1, MAML3, ARL8B, RBMX, FRG2, TMEM107, KDELR3, FBXO30, RELL1, MTNAP1, NXPE3, SLC5A7, ZNF506, HHLA2, AAK1, FIGN, CERS6,
NEMP1, SLC39A13, HEY2, FAM81A, JPT1, SARM1, ACSM2A, ITM2B, PTGER3, SLC2A2, SYNPO, SLC39A14, MALT1, DNAJC27, RAB10, AREL1, TIPE3, AK9, P2RY13, PROSER1, IKZF3, NUDT13, PAX4, MMP20, IKBIP,
PDSS1, ZNF233, SSH3, STX17, PARM1, MTO1, SLC6A13, LRRC47, APP, DKK4, TAOK1, KLHL6, LRP10, ZKSCAN2, PABPC5, P2RY1, IPO9, PSG1, ZNF185, GPR22, ZDHHC15, LINC02909, TPM4, CUL2, STPG4,
MMGT1, SLC25A40, RPS6KC1, GNAI1, AZGP1, RFTN2, WDR82, DTNA, CTSS, PARG, FNDC1, SMIM14, SHISA4, SLC6A14, DSC1, C5orf15, SEC22A, ACO1, SPATS2, ADH5, PDGFD, BTN1A1, MYLK4, PLEKHB2, RGS4,
FOLR3, NSD1, WBP2NL, SLITRK1, DENND3, CANX, MBOAT7, C1QTNF7, GLS2, NUAK1, FCMR, CA8, FRG2C, LDHA, TMEM52B, ADAT1, UNC5D, SLC36A2, ATAD1, CARF, PTEN, TEP1, KCTD16, CLRN1, DHCR24,
SPATA31A6, ZNF44, PPM1D, SPON1, CPNE8, SLTM, MIR1915HG, CHRNA5, SEC24C, CST9L, LMAN1, RAB15, ATPAF2, NFE2L3, CASTOR3P, ANKIB1, ZNF442, SFXN1, STAG3, CEP170, FAM222B, ZFYVE16, CTNND2, RERE, DCUN1D5,
EIF2AK1, MSTN, TNS1, DDO, TMEM18, VCF2, KCNS1, KLF15, MAPKAP1, ITGBL1, NLRC3, CREBZF, AXL, UAP1, SPATA31A7, KRT32, ZNF483, TXNDC17, RAD50, SMC1A, BCAT1, FAXC, JMY, SPATA31A5, DISC1,
VTCN1, NFKBIA, SPATA31A3, IQGAP2, MTRNR2L1, HOXD1, PIK3AP1, SPATA31C1, SPATA31C2, C2CD4B, RALBP1, ENTPD7, USP18, TRIM56, MRAS, CYP2C18, WDR20, IL6ST, ZNF34, FDCSP, YTHDC1, SIGLEC9, SNAP25, RIMBP2, OLR1,
LHFPL3, TOMM20L, RIMS2, PTCHD4, DNAH5, INPP5F, TPRG1, TFDP3, CDKN1B, HSDL2, ZNF519, USP38, FMOD, WDR26, FN1, NDRG3, ANKDD1A, TRNAU1AP, PLCB1, DCLK3, DDHD2, PHF11, BCOR, R3HDM1, ZSCAN12,
COX20, GPAM, CLTC, LEKR1, NFASC, PCP4, ZNF823, LINC02872, PRORP, ANO1, SAMSN1, SENP8, TNFRSF9, RANBP17, ADRB1, SLA, F5, SULT2A1, NEGR1, FGL2, ERBB3, TMEM132D, TMEM182, MRPL35, ZNF274,
FGB, LRRFIP1, VEZF1, MKLN1, SAMD8, TFPI
